Organism: Homo sapiens
Source: Enrichr library DisGeNET
Set type: genes associated with a disease
Resource: https://www.disgenet.org

Genes (35):
CTLA4, FGFR4, TGM2, ADAM28, MIR137, REG1A, HLA-DOA, HLA-A, TRBV20OR9-2, ADAM10, ADAM18, TERF2IP, MIR29C, RABGEF1, PTK2B, IL2, TYR, CD274, ADAM29, CTAG1B, ADAM33, PTPRU, NRAS, RTL1, LINC01194,
RAP1A, BRAF, IL10, CTAG1A, ADAM12, MLANA, MCL1, SLC25A3, ADAM7, BIRC7

Gene list: Stage IV Skin Melanoma
